nicotinamide metabolic process
Candida tropicalis MYA-3404, Gene Ontology annotations

The chemical reactions and pathways involving nicotinamide, pyridine-3-carboxamide, the amide of nicotinic acid. It is a member of the B complex of vitamins and occurs widely in living organisms.

Identifier: GO:0006769
Synonyms: nicotinamide metabolism
Parent terms: is a alkaloid metabolic process; is a pyridine-containing compound metabolic process
Aspect: biological process
Evidence codes: IEA electronic annotation

Genes annotated directly (1):
- PNC1 (nicotinamidase): acts upstream of or within, IEA
